Pathway: FGF signaling pathway
Species: Mus musculus
Database: NCI-Nature Pathway Interaction Database, Enrichment Map gene sets
Note: members projected from human orthologs

Genes (45):
Akt1, Frs2, Spry2, Gab1, Ptpn11, Ncam1, Cttn, Mapk3, Fgfr1, Plcg1, Spp1, Jun, Sdc2, Shc1, Mmp9, Fgfr3, Cdh1, Il17rd, Src, Pak4, Plaur, Fgf1, Runx2, Pdpk1, Ssh1,
Pik3ca, Mapk1, Cbl, Grb2, Cdh2, Klb, Ctnnd1, Fgfr2, Stat5b, Fgf15, Fos, Rps6ka1, Pik3r1, Plau, Camk2a, Stat1, Sos1, Ptk2b, Fgf23, Fgfr4
